Klf13 (Kruppel-like transcription factor 13)
Mus musculus, TFLink, small-scale evidence

Targets (1):
- Ccl5 (C-C motif chemokine ligand 5): inferred by curator [TRRUST]; PMID 29087512, 12050170, 22797700
